Organism: Homo sapiens
Source: miEAA, miRTarBase mature

microRNAs (17):
hsa-miR-4663 hsa-miR-6832-3p hsa-miR-320a-3p hsa-miR-320c hsa-miR-4429 hsa-miR-320d hsa-miR-103a-3p hsa-miR-6736-3p hsa-miR-92a-3p hsa-miR-320b hsa-miR-3130-3p hsa-miR-500b-3p hsa-miR-4267 hsa-miR-16-5p hsa-miR-129-5p hsa-miR-8055 hsa-miR-615-3p

microRNA set: SF3A3
